trichome of the posterior wing margin
Drosophila melanogaster, FlyBase phenotype annotations (phenotypic class, or the anatomical structure affected)

Any wing hair (FBbt:00004340) that is part of some posterior wing margin (FBbt:00027001).

Identifier: FBbt:00004342
Parent terms: is a wing hair; part of posterior wing margin

Genes whose perturbation gives this phenotype (15):
- En(en)eg-1 (En(en)eg-1): En(en)eg-1<eg-1> PMID:8849895
- ci (cubitus interruptus): ci<D> PMID:9109493
- Pfas (Phosphoribosylformylglycinamidine synthase): Pfas<4> PMID:2803228; Pfas<2> PMID:2803228; Pfas<5> PMID:2803228; 3 more
- sens (senseless): sens<E2> (somatic clone) PMID:16554363
- Ubx (Ultrabithorax): Ubx<IRES.ABXSS> PMID:8631252
- tws (twins): tws<59> PMID:8050365; tws<55> PMID:8050365
- Dipr (Distal into proximal): Dipr<1> PMID:6801435
- da (daughterless): da<3> (somatic clone) PMID:16554363
- Delta (delta): Delta<RevF10> PMID:8600026
- sax (saxophone): sax<4> PMID:9006069
- Gug (Grunge): Gug<35> (somatic clone) PMID:16624911
- N (Notch): N<int.hs> (heat sensitive) PMID:8601489
- sbb (scribbler): sbb<6> (somatic clone) PMID:16624911
- Gart (GART trifunctional enzyme): Gart<8> PMID:2108904; Gart<1> PMID:2108904; Gart<4> PMID:2108904; 5 more
- en (engrailed): en<SF66> PMID:8849895; en<SF65> PMID:8849895; en<SF64> PMID:8849895; 1 more
